Organism: Homo sapiens
Source: Probes & Drugs

Targets (6):
- CYP11B1 (cytochrome P450 family 11 subfamily B member 1): cellular pActivity 6.2
- CYP11B2 (cytochrome P450 family 11 subfamily B member 2): cellular pActivity 6.97
- FTL (ferritin light chain): biochemical pActivity 4.25
- HTT (huntingtin): biochemical pActivity 4.95
- MAPK1 (mitogen-activated protein kinase 1): biochemical pActivity 4.5
- RORC (RAR related orphan receptor C): biochemical pActivity 4.65

Compound: PD218279
